microRNA set: maternal placenta development
Species: Mus musculus
Database: miEAA, miRPathDB GO Biological process mature

microRNAs (2):
- mmu-miR-3074-1-3p
- mmu-miR-875-5p
